WP176 Folate Metabolism
Homo sapiens, miEAA, miRWalk Pathways mature

microRNAs (110):
hsa-let-7a-5p, hsa-let-7b-5p, hsa-miR-1-3p, hsa-miR-103a-3p, hsa-miR-106b-3p, hsa-miR-106b-5p, hsa-miR-10a-5p, hsa-miR-10b-5p, hsa-miR-124-3p, hsa-miR-1256, hsa-miR-125a-5p, hsa-miR-125b-5p, hsa-miR-128-3p, hsa-miR-1285-3p, hsa-miR-130a-3p, hsa-miR-130b-3p, hsa-miR-138-5p, hsa-miR-143-3p, hsa-miR-145-5p, hsa-miR-146a-5p, hsa-miR-146b-5p, hsa-miR-148b-3p, hsa-miR-149-5p, hsa-miR-150-5p, hsa-miR-155-5p,
hsa-miR-15a-5p, hsa-miR-15b-5p, hsa-miR-16-5p, hsa-miR-17-3p, hsa-miR-17-5p, hsa-miR-181b-5p, hsa-miR-181c-5p, hsa-miR-185-5p, hsa-miR-186-5p, hsa-miR-18a-3p, hsa-miR-192-5p, hsa-miR-193b-3p, hsa-miR-197-3p, hsa-miR-19a-3p, hsa-miR-19b-3p, hsa-miR-203a-3p, hsa-miR-204-5p, hsa-miR-21-5p, hsa-miR-210-3p, hsa-miR-214-3p, hsa-miR-215-5p, hsa-miR-221-3p, hsa-miR-222-3p, hsa-miR-223-3p, hsa-miR-24-3p,
hsa-miR-25-3p, hsa-miR-26a-5p, hsa-miR-26b-3p, hsa-miR-26b-5p, hsa-miR-27a-3p, hsa-miR-29b-3p, hsa-miR-29c-3p, hsa-miR-301a-3p, hsa-miR-30a-5p, hsa-miR-30b-5p, hsa-miR-30c-5p, hsa-miR-30d-5p, hsa-miR-30e-5p, hsa-miR-31-5p, hsa-miR-320a-3p, hsa-miR-324-5p, hsa-miR-335-5p, hsa-miR-33a-5p, hsa-miR-33b-5p, hsa-miR-342-3p, hsa-miR-34a-5p, hsa-miR-365a-3p, hsa-miR-373-3p, hsa-miR-375-3p, hsa-miR-377-3p,
hsa-miR-378a-3p, hsa-miR-380-5p, hsa-miR-409-3p, hsa-miR-421, hsa-miR-423-3p, hsa-miR-423-5p, hsa-miR-454-3p, hsa-miR-484, hsa-miR-485-5p, hsa-miR-503-5p, hsa-miR-504-5p, hsa-miR-505-3p, hsa-miR-605-5p, hsa-miR-608, hsa-miR-612, hsa-miR-615-3p, hsa-miR-652-3p, hsa-miR-7-5p, hsa-miR-744-5p, hsa-miR-758-3p, hsa-miR-769-3p, hsa-miR-769-5p, hsa-miR-877-3p, hsa-miR-877-5p, hsa-miR-9-5p,
hsa-miR-92a-3p, hsa-miR-92b-3p, hsa-miR-93-3p, hsa-miR-93-5p, hsa-miR-935, hsa-miR-940, hsa-miR-96-5p, hsa-miR-98-5p, hsa-miR-99a-5p, hsa-miR-99b-5p
